# positive regulation of RNA polymerase II regulatory region sequence-specific DNA binding (GO:1905636)

Organism: Homo sapiens
Source: miEAA, GO Annotations indirect mature

microRNAs (176):
hsa-miR-491-5p, hsa-miR-182-5p, hsa-miR-1253, hsa-miR-6856-5p, hsa-miR-4758-5p, hsa-miR-5579-5p, hsa-miR-302d-3p, hsa-miR-4447, hsa-miR-615-3p, hsa-miR-519c-3p, hsa-miR-767-5p, hsa-miR-30c-5p, hsa-miR-6844, hsa-miR-6795-5p, hsa-miR-548p, hsa-miR-6825-5p, hsa-miR-362-5p, hsa-miR-519b-3p, hsa-miR-129-5p, hsa-miR-548c-3p, hsa-miR-373-3p, hsa-miR-3175, hsa-miR-1343-5p, hsa-let-7a-2-3p, hsa-miR-155-5p,
hsa-miR-324-5p, hsa-miR-125b-2-3p, hsa-miR-520a-3p, hsa-miR-3692-3p, hsa-miR-589-3p, hsa-miR-4704-5p, hsa-miR-3942-3p, hsa-miR-520d-3p, hsa-miR-660-3p, hsa-miR-130b-5p, hsa-miR-493-3p, hsa-miR-181d-5p, hsa-miR-935, hsa-miR-4481, hsa-miR-150-5p, hsa-miR-200c-3p, hsa-miR-3173-3p, hsa-miR-4745-5p, hsa-miR-1296-3p, hsa-miR-4428, hsa-miR-1227-5p, hsa-miR-4289, hsa-miR-16-5p, hsa-miR-3611, hsa-miR-25-3p,
hsa-miR-499b-3p, hsa-miR-595, hsa-miR-3681-3p, hsa-miR-507, hsa-miR-4737, hsa-miR-651-3p, hsa-miR-3150a-3p, hsa-miR-4474-5p, hsa-miR-519a-3p, hsa-miR-132-3p, hsa-miR-4749-3p, hsa-miR-9-5p, hsa-miR-574-3p, hsa-miR-328-5p, hsa-miR-3124-3p, hsa-miR-939-5p, hsa-miR-429, hsa-miR-6878-5p, hsa-miR-4717-3p, hsa-miR-892b, hsa-miR-149-5p, hsa-miR-4257, hsa-miR-23b-3p, hsa-miR-7-5p, hsa-miR-6830-3p,
hsa-miR-4661-3p, hsa-miR-212-3p, hsa-miR-193b-3p, hsa-miR-6770-5p, hsa-miR-4433b-3p, hsa-miR-1297, hsa-miR-1238-5p, hsa-miR-216a-3p, hsa-miR-499a-3p, hsa-miR-374a-5p, hsa-miR-1305, hsa-miR-6758-5p, hsa-miR-520e-3p, hsa-miR-194-5p, hsa-miR-345-5p, hsa-miR-192-5p, hsa-miR-520b-3p, hsa-miR-4260, hsa-miR-513a-5p, hsa-miR-128-3p, hsa-miR-4732-5p, hsa-miR-27a-3p, hsa-miR-6891-5p, hsa-miR-6818-5p, hsa-miR-4465,
hsa-miR-455-3p, hsa-miR-3163, hsa-miR-381-5p, hsa-miR-302a-3p, hsa-miR-520c-3p, hsa-miR-203a-3p, hsa-miR-32-3p, hsa-miR-26a-5p, hsa-miR-372-3p, hsa-miR-302c-3p, hsa-miR-516a-5p, hsa-miR-200b-3p, hsa-miR-890, hsa-miR-302b-3p, hsa-miR-557, hsa-miR-555, hsa-miR-500b-5p, hsa-miR-153-5p, hsa-miR-6755-5p, hsa-miR-4472, hsa-miR-6841-3p, hsa-miR-27b-3p, hsa-miR-486-3p, hsa-let-7g-3p, hsa-miR-5193,
hsa-miR-92a-3p, hsa-miR-140-3p, hsa-miR-5703, hsa-miR-215-5p, hsa-miR-574-5p, hsa-miR-4280, hsa-miR-181b-5p, hsa-miR-512-3p, hsa-miR-4501, hsa-miR-1252-5p, hsa-miR-219b-5p, hsa-miR-501-5p, hsa-miR-4434, hsa-miR-210-5p, hsa-miR-324-3p, hsa-miR-511-5p, hsa-miR-6887-5p, hsa-miR-140-5p, hsa-miR-30a-3p, hsa-miR-100-5p, hsa-miR-3160-5p, hsa-miR-5196-3p, hsa-miR-7109-5p, hsa-miR-502-5p, hsa-miR-302e,
hsa-miR-6835-5p, hsa-miR-26b-5p, hsa-miR-6715b-3p, hsa-miR-6867-5p, hsa-miR-582-5p, hsa-miR-6763-5p, hsa-miR-1915-5p, hsa-miR-3119, hsa-miR-6832-5p, hsa-let-7b-5p, hsa-miR-101-3p, hsa-miR-221-3p, hsa-miR-150-3p, hsa-miR-494-3p, hsa-miR-181c-5p, hsa-miR-8485, hsa-miR-6841-5p, hsa-miR-5700, hsa-miR-4516, hsa-miR-181a-5p, hsa-miR-6885-3p, hsa-miR-375-3p, hsa-miR-6739-3p, hsa-miR-498-5p, hsa-miR-6847-5p,
hsa-miR-6885-5p
